OLIG2 (oligodendrocyte transcription factor 2)
Homo sapiens, ChEA3 tissue library, liver

Content: genes co-expressed with the factor in samples of this tissue

Co-expressed genes (300):
LBX1, RAX, ADAMTS18, AKAP12, MMRN1, CCDC140, BHLHE23, APLN, UNCX, HOXA10, LAMA4, SNAPC1, ADGRG6, HOXA11, HOXA9, TXNDC5, PLOD2, CRIM1, GLCE, PAX3, HSPD1P16, FEZF1, EPB41L3, RPS20P31, R3HDM2P1,
TINAGL1, SLC32A1, HOXD8, NEUROG2, DNAH11, DCHS1, CAV1, EDN1, ACVRL1, HOXD11, EGFL7, EPAS1, MYCT1, EPHA8, MMRN2, INSM1, CTD-2132H18.3, IRX4, LOX, VWF, NKX6-1, EFEMP1, KLHL4, CH17-296N19.1, CNTNAP3,
EMCN, SERPINE1, RP11-331F4.4, HOXA5, DNAH8, RGS5, SLC7A11, AC114760.1, PCDH10, HOXD3, CRYBG3, FLT1, PTX3, GATA2, CCNY, ELAPOR2, HOXA6, RP11-298A10.2, KSR2, GALNT1, RELL1, BMP6, CYP26C1, PNMA2, RAB8B,
KCNAB1, CT476828.11, CT476828.22, TMPOP1, RP11-460N11.2, EHD4, TMEM158, TRPC4, PECAM1, ECSCR, MESTP3, RP11-460B17.1, KBTBD11-OT1, SRGN, SNRK, CNTNAP3B, SERPINB2, CALCRL, ZNF355P, RBM17P3, CAVIN1, SPACDR, EBF2, SASH1, RPEP1,
SLFN11, HYI, FAM43A, SHE, SERPINB9, VEGFC, FLNB, TBC1D12, CDH5, BMX, HOXA7, RIC1, PLXNA4, TUBB6, PROCR, SMURF2, BMAL2, MYOF, WDFY1, SLC9C2, HOXB4, RP11-57K17.1, FAM107A, RP11-382A20.3, MCAM,
ARHGAP24, FGD5, TLR4, HCRTR1, SNX25, MECOM, RP11-301G23.1, MYH9, HOXD13, CD59, SPOCK1, WSCD1, AFAP1, ULBP1, LRRC8C, PLXNA2, ABCA3, HTR1B, MYO5A, NUDCD1, TIE1, PLLP, THBS1, MTMR12, SLC2A3P2,
WFDC13, CDC50A, CTNNAL1, PREX2, SLC6A6, ZDHHC13, TLE3, RP11-561N12.8, SHISA8, RP5-979D14.1, GALNT15, LATS2, IGF2BP3, TEK, VWFP1, BCAR1, PHB1P15, EN2, RP11-216N14.10, NKX3-2, HOXD10, ARHGEF28, CEP170, LRCH2, BARHL2,
CH17-128G5.1, RPS12P26, METRNL, DESI2, OR2BH1P, TAS2R42, IGKV1OR-2, FRMPD4, ECE1, CCDC190, CD93, ERAP2, CYCSP40, RP1-99E18.2, AP005901.1, RP11-179D22.1, PFKP, BCAT1, EEF1A1, FKBP14, MEGF6, POFUT4, POU4F1, MARCHF3, NLGN1,
FGFR1OP2, BCR, ARSJ, PPM1F, CD9, MEST, CYP51A1P3, MGARP, ARHGAP31, HHIP, MFNG, PTTG1IP, ADAM9, HSPA12B, SNRPGP6, CLEC14A, ATL3, AC092664.1, KCNMB2, DDHD2, AK4P5, RRM2B, KIF5B, DLG1, SHROOM4,
RAI14, ACER3, HMX1, CDCP1, ERCC6L2, RP11-386M24.5, COL13A1, SLK, CEP55, MICB, RP11-1H8.4, PRELID3BP10, RP11-500G9.1, FEZ2, HMX2, RASIP1, MYEF2, HSPA8, NXN, YES1, FAR2, GALNT8, BTBD10, RP11-447E20.1, ZDHHC21,
NFE2L3, NGLY1, GJA8, ALKBH5, ESM1, DUX4L12, DLGAP5, GRIK5, POGLUT3, CDCA4P1, CTC-320C6.1, TRIO, ITPR2, DUSP6, ARHGEF10, TNPO1, FER1L4, WWC2, BNIP3P4, DHH, SINHCAF, CDK17, TCAF2, STARD4, FAM174B,
ANGPT2, RNF144B, ERG, SOX7, HJURP, CLDN11, OR5D15P, CEP85L, ICAM2, SKIC3, TNFRSF10D, DIAPH3, RP11-132J14.3, LOXL2, UBA6, SYNJ2, FBLIM1, PTPRB, CCDC188, ANKRD50, SLFN12, SWAP70, SPTLC2, CENPI, KCNA6
